# HOXB5 human tf ARCHS4 coexpression

Organism: Homo sapiens
Source: Enrichr library ARCHS4 TFs Coexp
Set type: genes whose expression correlates most with the named gene across public RNA-seq samples
Resource: http://amp.pharm.mssm.edu/archs4

Genes (299):
HOXD4 BCAR1 ATN1 DBN1 AC021876.4 ZNF71 COL6A1 AC009336.19 SAMD11 DAP CCHCR1 RPL15P21 C8orf58 FKBP10 TSHZ1 ZBTB46 LYPD8 TLR9 RPL15P3 RNF187 CREB3 MANBA ARHGDIA PLPPR3 CTDNEP1
RP11-793K1.1 GSK3A SCN9A CREB3L1 CAPNS1 RPL36AP55 ETS2 HOXB9 APC2 CHRM2 OR6K1P CIR1P2 EIF2AK1 CEP170B RP11-3K24.2 ZFTA FOXL1 TRIM67 NXN RP11-747H12.5 USP30 AC005086.1 IGFBP5 C9orf40 MYPOP
UBE2QL1 ACYP1 ZNF578 HNRNPUL1 CCND1 CAPN15 NR2C2 PXDN ABL1 ABAT KDELR3 ITGB1 AC010980.2 AC011290.5 SLC6A5 POLR3E HOXB4 PTMS FAM171A2 SHC1 PIK3R2 HOXC9 SPRED2 CCNI2 IRX5
CTB-50L17.10 ACTR1A TRBV2 CDH24 MEN1 PHGR1 CPXM1 NEFM AKT1S1 PLXNA2 RPL27 HSPE1P13 RP11-959F10.5 POFUT2 SDCBP2 PCDHB10 FOXD1 RP11-142L4.2 CAPN5 TRPA1 RP11-231C14.4 HOXC4 MGAT5B RGMA TDRKH
VEGFC RPL21P24 HOXA10 MARVELD1 HRAS PCGF2 CATSPERQ TMLHE ARHGAP39 ENPP7P14 HOXD9 RPL5P33 HOXB3 ZEB1 CPOX RETNLB RP11-546B8.6 FABP5P11 RP11-277B15.1 PUS3 RPS7P1 BDKRB2 RNF40 ZNF503 RTL8A
TTI1 HOXB6 HOXD3 CHST8 AL138706.1 SCAF1 HNRNPA1P60 RPL22 HOXA5 JAM3 HSPE1P4 HOXC6 ZNF703 GAS6 IL26 RP11-566K11.2 FBRSL1 PAX2 PA2G4P3 RP11-241J12.3 FOXF1 VPS37D DPYSL3 HOXC10 GRIN2D
BRD1 HOXD8 RP11-166B14.1 ACTN4 TRNP1 UNCX HOXC8 SLIT1 PLXNA3 ADHFE1 EBF3 MAST2 RPL36AP10 RALBP1 GPRIN1 SYDE1 IGLON5 CDC42BPB LGALS4 HOXA7 CDX2 STRN4 PNN JPH4 AP004290.1
SLC9A3 SH3BP4 TIMM9P2 RPL31P41 HOXA9 RP11-161H23.8 MARCKSL1 HOXA4 HOXC5 ADCK2 KLHL17 HINT1P1 GDI1 HIP1R CKAP4 ENDOG PRRC2B RP11-296P7.4 TMEM54 XRCC6P5 CHCHD2 TMEM158 SENP3 DGKQ CNRIP1
AC104308.2 KIRREL1 TBX2 ADCYAP1 MSRB3 PPIAP20 SELENON CARS1 SCRT2 VSTM2L TRAV25 EIF3EP1 NDUFAB1P1 GS1-184P14.2 APBA2 ANKRD52 COL6A3 HOXD10 CACNA1H RP11-94D20.1 HOXA2 ZNF787 VSTM2B CKLF-CMTM1 SKOR1
U2AF2 DGCR5 EPHB2 LBX1 EMILIN1 HS6ST1 HOXB2 TACR1 ZBTB12 CCDC42 TRIM31 GNB1 RHBDF1 SRCAP PDCD7 ACP2 ANGPT1 PRPF19 GLRA2 FBXL22 CHST10 NPFF RAI1 RPL3P10 MGAT4B
EPHB3 PCDHGB5 WASH6P RP11-39E3.4 VDAC1P4 GOLT1A ZNF521 AC005229.5 EEF1DP7 CDKN2A HDAC7 POU4F1 MECOM RPL30P11 CSNK1E SRRM3 RAB1B TSC2 UXT MAB21L2 JCAD TCAF1 RAB11B USP42 USP35
DPYSL4 MAEA ARVCF SCARF2 RPL35P8 CCDC14 HOXB7 HOXD11 ZC3H7B SLC26A1 C5orf58 MLXIP RP11-77K12.7 NCLN HPS4 MAP2K4P1 MAN1A2 HOXA3 ZEB2P1 CCDC106 RP3-395C13.1 TMEM132E LRP3 MRPL40
